GO term: nucleophagy
Species: Aspergillus nidulans FGSC A4
Database: Gene Ontology annotations
Description: A form of autophagy, by which damaged or non-essential parts of the nucleus, or even an entire nucleus is degraded.
Identifier: GO:0044804
Synonyms: autophagy of nucleus
Parent terms: is a macroautophagy
Child terms with annotated genes: piecemeal microautophagy of the nucleus (18)
Aspect: biological process
Evidence codes: IBA biological aspect of ancestor; IEA electronic annotation

Genes annotated directly (6):
- ANIA_03451 (condensin subunit YCS4): involved in, IEA
- atg1 (serine/threonine protein kinase ATG1): involved in, IEA
- atg18: involved in, IBA
- atg3: involved in, IBA; IEA
- atg4: involved in, IEA
- hsv2: involved in, IBA

Further genes annotated to more specific terms (15):
ANIA_03807, snx4, ANIA_03424, atg12, atg7, ANIA_04832, atg13, atg15, atg2, atg11, atg9, atg17, vac8, ANIA_09063, atg5
